Organism: Xenopus tropicalis
Source: Alliance of Genome Resources disease annotations
Evidence codes: IEA electronic annotation

Associated genes (1):
- slc33a1 (solute carrier family 33 (acetyl-CoA transporter), member 1): implicated via orthology, IEA based on SLC33A1 (Hsa)

Disease: hereditary spastic paraplegia 42
A hereditary spastic paraplegia that has material basis in mutation in the SLC33A1 gene on chromosome 3q25.31.
Identifier: DOID:0110794
Synonyms: autosomal dominant spastic paraplegia 42; autosomal dominant spastic paraplegia type 42; SPG42
Parent terms: is a autosomal dominant disease; is a hereditary spastic paraplegia
